# GOBP_TUMOR_NECROSIS_FACTOR_SUPERFAMILY_CYTOKINE_PRODUCTION

Organism: Homo sapiens
Source: MSigDB 2026.2.Hs, GO biological process

tumor necrosis factor superfamily cytokine production

Members (193):
GAS6, GHSR, MIR361, PSMB4, IRAK3, ARID5A, MMP8, NOD2, LTF, APP, CACTIN, IFIH1, SETD4, SELENOS, FRMD8, ORM2, ADAM10, HAVCR2, LILRA2, MAPKAPK2, AKAP12, ARRB2, LRRK2, CX3CR1, IL17F,
CLU, FZD5, MIR181A2, PTPRC, SPHK2, IGF1, DHX9, JAK2, LPL, CD274, ILRUN, FCGR2B, C5AR2, CYBB, IL4, STAT3, MIR140, CD47, MIR144, MIR185, NR1H4, TWIST1, TGFB1, CHRNA7, LILRA5,
CCR2, IL33, ERRFI1, IL27RA, MIF, CCL19, BCL10, IFNGR1, PSMB1, NRDC, BPI, MIR195, PSMA7, MIR132, LILRB1, MAVS, RIPK1, PSMB9, PTPRJ, CLEC7A, CD33, GSTP1, PSMB3, SPN, GHRL,
IL6, NOD1, TLR2, CLEC4A, PTPN11, SYK, CD86, SYT11, MIR27B, ARFGEF2, SLAMF1, PSMB8, TLR9, IL12B, WNT5A, PSMB10, HMGB1, CD2, PSMA1, FCGR1BP, GPNMB, PSMA6, RIGI, PF4, PTPN22,
ISL1, PSMA5, ADAM17, AKAP8, CD14, RARA, MIR204, PSMA3, IL10, MIR149, PLCG2, IL17A, ORM1, FCGR3A, TIRAP, FOXP1, IL1A, RIPK2, FCGR2A, TREM2, OAS2, MIR657, HLA-E, DDT, ADAM8,
BTK, AGER, LILRA4, NFKBIL1, ADIPOQ, DEFB114, TLR4, OAS1, TSPO, MIR206, SIRPA, CCL3, TNFRSF8, MIR98, MIR920, VSIR, FADD, PSMA4, ARG2, LEP, TYROBP, PYCARD, LILRB4, LBP, TLR6,
EPHB2, IL37, RAD21, PTPN6, MC1R, ABCC8, TLR3, NLRC3, THBS1, ZC3H12A, CX3CL1, SELENOK, PSMB2, TLR1, C1QTNF4, MIR101-1, IL23A, TNFAIP3, PSEN1, ELF4, FCGR2C, CYBA, AZU1, CAMP, ZFP36,
PSMA2, CD24, MIR105-1, IFNG, OAS3, ARHGEF2, MIR125B1, FXR1, MIR488, LY96, MIR130A, MIR708, DICER1, HSPB1, LGALS9, FCGR1A, CIDEA, POMC

Exact source: GO:0071706
